Organism: Xenopus laevis
Source: Alliance of Genome Resources disease annotations
Evidence codes: IEA electronic annotation

Associated genes (2):
- ap2s1.S (adaptor related protein complex 2 subunit sigma 1 S homeolog): implicated via orthology, IEA based on AP2S1 (Hsa)
- ap2s1.L (adaptor related protein complex 2 subunit sigma 1 L homeolog): implicated via orthology, IEA based on AP2S1 (Hsa)

Disease: familial hypocalciuric hypercalcemia 3
A familial hypocalciuric hypercalcemia that has material basis in heterozygous mutation in the AP2S1 gene on chromosome 19q13.
Identifier: DOID:0060702
Synonyms: AP2S1-RELATED CONDITION; familial benign hypercalcemia, Oklahoma type; familial benign hypercalcemia, Oklahoma variant; familial benign hypercalcemia, type III; familial hypocalciuric hypercalcemia type 3; familial hypocalciuric hypercalcemia type III
Parent terms: is a familial hypocalciuric hypercalcemia
